# abnormal blood urea nitrogen level

Organism: Mus musculus (genes given as human orthologs)
Source: Harmonizome dataset MPO Gene-Phenotype Associations
Set type: phenotype
Association: gene-phenotype associations from phenotyping studies of knockout mice
Measurement: association by various assays depending on phenotype

aberrant circulating concentration of nitrogen, in the form of urea; commonly used to measure renal function (Mammalian Phenotype Ontology, MP_0005265)

Genes (131):
- SMAD3 (SMAD family member 3)
- INVS (inversin)
- SLC4A1 (solute carrier family 4 member 1 (Diego blood group))
- SLC12A1 (solute carrier family 12 member 1)
- CTH (cystathionine gamma-lyase)
- SCARF1 (scavenger receptor class F member 1)
- SLC52A2 (solute carrier family 52 member 2)
- BCL2L11 (BCL2 like 11)
- UMOD (uromodulin)
- UPK3A (uroplakin 3A)
- AGTR1 (angiotensin II receptor type 1)
- SLC25A4 (solute carrier family 25 member 4)
- ZBTB20 (zinc finger and BTB domain containing 20)
- IL1R1 (interleukin 1 receptor type 1)
- VEGFA (vascular endothelial growth factor A)
- SPSB2 (splA/ryanodine receptor domain and SOCS box containing 2)
- BDKRB2 (bradykinin receptor B2)
- SYK (spleen associated tyrosine kinase)
- ACTN4 (actinin alpha 4)
- HSPA4L (heat shock protein family A (Hsp70) member 4 like)
- DLG5 (discs large MAGUK scaffold protein 5)
- PCMT1 (protein-L-isoaspartate (D-aspartate) O-methyltransferase)
- TIPARP (TCDD inducible poly(ADP-ribose) polymerase)
- FAS (Fas cell surface death receptor)
- PIK3C2A (phosphatidylinositol-4-phosphate 3-kinase catalytic subunit type 2 alpha)
- HBP1 (HMG-box transcription factor 1)
- PKD1 (polycystin 1, transient receptor potential channel interacting)
- PILRA (paired immunoglobin like type 2 receptor alpha)
- CAV1 (caveolin 1)
- SERPINE1 (serpin family E member 1)
- WDR83 (WD repeat domain 83)
- HMOX1 (heme oxygenase 1)
- ANK1 (ankyrin 1)
- UOX (urate oxidase (pseudogene))
- SOD2 (superoxide dismutase 2)
- EGFR (epidermal growth factor receptor)
- XDH (xanthine dehydrogenase)
- RRM2B (ribonucleotide reductase regulatory TP53 inducible subunit M2B)
- SDC4 (syndecan 4)
- CXCR3 (C-X-C motif chemokine receptor 3)
- DDR2 (discoidin domain receptor tyrosine kinase 2)
- EYA1 (EYA transcriptional coactivator and phosphatase 1)
- PKD2 (polycystin 2, transient receptor potential cation channel)
- GNE (glucosamine (UDP-N-acetyl)-2-epimerase/N-acetylmannosamine kinase)
- COL4A4 (collagen type IV alpha 4 chain)
- GCNT2 (glucosaminyl (N-acetyl) transferase 2 (I blood group))
- HTR4 (5-hydroxytryptamine receptor 4)
- SLC26A3 (solute carrier family 26 member 3)
- MYO7A (myosin VIIA)
- ZDHHC13 (zDHHC palmitoyltransferase 13)
- NPHS2 (NPHS2 stomatin family member, podocin)
- TXNIP (thioredoxin interacting protein)
- COL4A3 (collagen type IV alpha 3 chain)
- CR1L (complement C3b/C4b receptor 1 like)
- DNASE1L2 (deoxyribonuclease 1 like 2)
- RETREG3 (reticulophagy regulator family member 3)
- PCK1 (phosphoenolpyruvate carboxykinase 1)
- AR (androgen receptor)
- BCR (BCR activator of RhoGEF and GTPase)
- USP21 (ubiquitin specific peptidase 21)
- ACE (angiotensin I converting enzyme)
- CLDN7 (claudin 7)
- MECOM (MDS1 and EVI1 complex locus)
- DUSP1 (dual specificity phosphatase 1)
- REN (renin)
- PPP3CA (protein phosphatase 3 catalytic subunit alpha)
- CD1D (CD1d molecule)
- FGF23 (fibroblast growth factor 23)
- ARID5B (AT-rich interaction domain 5B)
- NOS3 (nitric oxide synthase 3)
- BMAL1 (basic helix-loop-helix ARNT like 1)
- MYO1E (myosin IE)
- SLC14A2 (solute carrier family 14 member 2)
- BICC1 (BicC family RNA binding protein 1)
- LAMA5 (laminin subunit alpha 5)
- CD44 (CD44 molecule (IN blood group))
- AQP2 (aquaporin 2)
- XXYLT1 (xyloside xylosyltransferase 1)
- BCL2 (BCL2 apoptosis regulator)
- WWTR1 (WW domain containing transcription regulator 1)
- ARHGDIA (Rho GDP dissociation inhibitor alpha)
- ATP6V0A4 (ATPase H+ transporting V0 subunit a4)
- SPTB (spectrin beta, erythrocytic)
- TFAP2B (transcription factor AP-2 beta)
- PTGIS (prostaglandin I2 synthase)
- SLC14A1 (solute carrier family 14 member 1 (Kidd blood group))
- SLC47A1 (solute carrier family 47 member 1)
- MIB2 (MIB E3 ubiquitin protein ligase 2)
- MPV17 (mitochondrial inner membrane protein MPV17)
- COL4A5 (collagen type IV alpha 5 chain)
- UPK2 (uroplakin 2)
- POU3F3 (POU class 3 homeobox 3)
- IKZF3 (IKAROS family zinc finger 3)
- EDN2 (endothelin 2)
- APRT (adenine phosphoribosyltransferase)
- XYLT2 (xylosyltransferase 2)
- LAT (linker for activation of T cells)
- LIN7C (lin-7 cell polarity scaffold C)
- WWOX (WW domain containing oxidoreductase)
- MACROD2 (mono-ADP ribosylhydrolase 2)
- TNS2 (tensin 2)
- HNRNPD (heterogeneous nuclear ribonucleoprotein D)
- MAPKBP1 (mitogen-activated protein kinase binding protein 1)
- AQP11 (aquaporin 11)
- PTGS2 (prostaglandin-endoperoxide synthase 2)
- HP1BP3 (heterochromatin protein 1 binding protein 3)
- CYS1 (cystin 1)
- NEK1 (NIMA related kinase 1)
- GLIS2 (GLIS family zinc finger 2)
- RAPGEF3 (Rap guanine nucleotide exchange factor 3)
- ELMOD1 (ELMO domain containing 1)
- DIXDC1 (DIX domain containing 1)
- MEP1A (meprin A subunit alpha)
- NODAL (nodal growth differentiation factor)
- CCR1 (C-C motif chemokine receptor 1)
- SGPL1 (sphingosine-1-phosphate lyase 1)
- C1GALT1 (core 1 synthase, glycoprotein-N-acetylgalactosamine 3-beta-galactosyltransferase 1)
- LEP (leptin)
- BBS4 (Bardet-Biedl syndrome 4)
- HADHA (hydroxyacyl-CoA dehydrogenase trifunctional multienzyme complex subunit alpha)
- CD2AP (CD2 associated protein)
- NPHP3 (nephrocystin 3)
- KISS1R (KISS1 receptor)
- VANGL2 (VANGL planar cell polarity protein 2)
- COX19 (cytochrome c oxidase assembly factor COX19)
- SPP1 (secreted phosphoprotein 1)
- MEP1B (meprin A subunit beta)
- DNASE1 (deoxyribonuclease 1)
- HTR3A (5-hydroxytryptamine receptor 3A)
- UBR1 (ubiquitin protein ligase E3 component n-recognin 1)
- FAM117B (family with sequence similarity 117 member B)

Link: http://www.informatics.jax.org/searches/Phat.cgi?id=MP:0005265
